Organism: Dictyostelium discoideum
Source: Gene Ontology annotations
Aspect: biological process
Evidence codes: IBA biological aspect of ancestor

Genes annotated directly (1):
- kif10 (kinesin family member 10): involved in, IBA

GO term: mitotic chromosome movement towards spindle pole
The cell cycle process in which the directed movement of chromosomes from the center of the spindle towards the spindle poles occurs. This mediates by the shortening of microtubules attached to the chromosomes, during mitosis.
Identifier: GO:0007079
Synonyms: chromosome migration to spindle pole during mitosis; chromosome movement towards spindle pole during mitosis; mitotic chromosome movement to spindle pole; mitotic sister chromosome movement towards spindle pole; sister chromosome movement towards spindle pole during mitosis
Parent terms: is a chromosome movement towards spindle pole; is a mitotic cell cycle process; part of mitotic sister chromatid segregation
